PD148573
Homo sapiens, Probes & Drugs

Targets (12):
- RAB9A (RAB9A, member RAS oncogene family): biochemical pActivity 6.3
- CTNNB1 (catenin beta 1): cellular pActivity 5.69
- KDM4E (lysine demethylase 4E): biochemical pActivity 4.55
- ALDH1A1 (aldehyde dehydrogenase 1 family member A1): biochemical pActivity 4.45
- MAPK1 (mitogen-activated protein kinase 1): biochemical pActivity 4.6
- HSD17B10 (hydroxysteroid 17-beta dehydrogenase 10): biochemical pActivity 4.45
- RORC (RAR related orphan receptor C): biochemical pActivity 4.45
- SMN1 (survival of motor neuron 1, telomeric): biochemical pActivity 4.9
- TP53 (tumor protein p53): biochemical pActivity 5.15
- HPGD (15-hydroxyprostaglandin dehydrogenase): biochemical pActivity 4.5
- LMNA (lamin A/C): biochemical pActivity 4.9
- HSF1 (heat shock transcription factor 1): cellular pActivity 4.84
